# TG(24:1(15Z)/22:5(4Z,7Z,10Z,13Z,16Z)/18:4(6Z,9Z,12Z,15Z))

Organism: Homo sapiens
Source: Harmonizome dataset HMDB Metabolites of Enzymes
Set type: metabolite
Association: protein-metabolite associations by manual literature curation
Measurement: association by literature curation

Genes (34):
DGAT1, CEL, MGLL, SLC27A1, CES1, LIPA, DGAT2, PNLIPRP1, APOB, CPT2, LPL, PLB1, LIPG, APOA1, PNLIPRP2, MOGAT3, PNPLA3, PNLIP, CPT1B, APOA4, APOA5, LIPE, CETP, LIPC, P4HB,
CPT1A, PNPLA4, APOE, APOC3, MOGAT2, MOGAT1, MTTP, CD36, LIPF

Link: http://www.hmdb.ca/metabolites/HMDB52279
